# Mitochondrial complex iii - supernumerary subunits (MCIII-S)

Organism: Drosophila melanogaster
Source: FlyBase gene groups

Members (10):
ox, UQCR-11, UQCR-11L, UQCR-14, UQCR-14L, UQCR-6.4, UQCR-6.4L, UQCR-C1, UQCR-C2, UQCR-Q

Identifier: FBgg0001684
Parent terms: subgroup of Mitochondrial complex iii subunits (MCIII)
